# vertebral body hypoplasia

Organism: Mus musculus
Source: Mouse Genome Informatics, Mammalian Phenotype annotations of single-gene genotypes

decrease in the number of normal cells in normal arrangement in the vertebral body, typically resulting in decreased size

Genes whose perturbation gives this phenotype (4):
- Nkx3-2 (NK3 homeobox 2): Nkx3-2<tm1Tno>/Nkx3-2<tm1Tno> PMID:10886375
- Ror2 (receptor tyrosine kinase-like orphan receptor 2): Ror2<tm1Anec>/Ror2<tm1Anec> PMID:18353862
- Pax1 (paired box 1): Pax1<un-i>/Pax1<un-i> PMID:16093716
- Col2a1 (collagen, type II, alpha 1): Col2a1<Rgsc856>/Col2a1<+> PMID:21538020

Identifier: MP:0004667
Synonyms: hypoplastic vertebral body
Parent terms: is a small vertebral body
